# mesothoracic leg hair plate

Organism: Drosophila melanogaster
Source: Alliance of Genome Resources curated wild-type expression

Hair plate located on the adult mesothoracic leg.

Genes expressed here (1):
- smid (smallminded): (adult stage, in situ reporter) PMID:11077417

Identifier: FBbt:00100300
Parent terms: is a hair plate; part of mesothoracic leg
